Organism: Homo sapiens
Source: miEAA, miRWalk GO mature

microRNAs (44):
- hsa-miR-140-5p
- hsa-miR-155-5p
- hsa-miR-663a
- hsa-miR-374a-5p
- hsa-miR-200c-3p
- hsa-miR-23b-3p
- hsa-miR-181d-5p
- hsa-miR-181b-5p
- hsa-miR-10a-5p
- hsa-miR-615-3p
- hsa-miR-149-5p
- hsa-miR-193b-3p
- hsa-miR-590-3p
- hsa-miR-130b-5p
- hsa-miR-375-3p
- hsa-miR-429
- hsa-miR-194-5p
- hsa-miR-30c-5p
- hsa-miR-182-5p
- hsa-miR-30a-3p
- hsa-miR-135a-5p
- hsa-miR-150-5p
- hsa-miR-96-5p
- hsa-miR-195-5p
- hsa-miR-25-3p
- hsa-let-7b-5p
- hsa-miR-484
- hsa-miR-31-5p
- hsa-miR-9-5p
- hsa-miR-21-5p
- hsa-miR-93-5p
- hsa-miR-1-3p
- hsa-miR-16-5p
- hsa-miR-205-5p
- hsa-miR-331-3p
- hsa-miR-186-5p
- hsa-miR-27a-3p
- hsa-let-7e-5p
- hsa-miR-125b-5p
- hsa-miR-24-3p
- hsa-miR-26b-5p
- hsa-miR-92a-3p
- hsa-miR-335-5p
- hsa-miR-200b-3p

microRNA set: GO0033160 positive regulation of protein import into nucleus translocation
